# L-ascorbic acid transmembrane transport

Organism: Escherichia coli K-12
Source: Gene Ontology annotations
Aspect: biological process
Evidence codes: IBA biological aspect of ancestor; IMP mutant phenotype; IPI physical interaction; NAS non-traceable author statement

The process in which L-ascorbic acid is transported across a lipid bilayer, from one side of a membrane to the other. L-ascorbate, (2R)-2-[(1S)-1,2-dihydroxyethyl]-4-hydroxy-5-oxo-2,5-dihydrofuran-3-olate, is vitamin C and has co-factor and anti-oxidant activities in many species.

Genes annotated directly (3):
- ulaA (L-ascorbate specific PTS enzyme IIC component): acts upstream of or within, IMP PMID:12644495; IPI with L-ascorbate PMID:25686089 | involved in, NAS PMID:12644495; IBA
- ulaB (L-ascorbate specific PTS enzyme IIB component): acts upstream of or within, IMP PMID:12644495 | involved in, NAS PMID:12644495
- ulaC (L-ascorbate specific PTS enzyme IIA component): acts upstream of or within, IMP PMID:12644495 | involved in, NAS PMID:12644495

Complexes and other annotated entities (1):
- L-ascorbate-specific enzyme II complex: involved in, NAS PMID:12644495

Identifier: GO:0015882
Synonyms: L-ascorbate transport; vitamin C transport
Parent terms: is a monosaccharide transmembrane transport; is a vitamin transmembrane transport; is a carboxylic acid transmembrane transport
